Organism: Homo sapiens
Source: Enrichr library Orphanet Augmented 2021
Set type: genes associated with a disease
Resource: http://www.orphadata.org/

Genes (101):
- ADCY6 (adenylate cyclase 6)
- AGRN (agrin)
- AHNAK2 (AHNAK nucleoprotein 2)
- AMOTL2 (angiomotin like 2)
- ANTXR1 (ANTXR cell adhesion molecule 1)
- ARHGAP23 (Rho GTPase activating protein 23)
- ARHGAP39 (Rho GTPase activating protein 39)
- ARHGEF17 (Rho guanine nucleotide exchange factor 17)
- ARSI (arylsulfatase family member I)
- B4GALT2 (beta-1,4-galactosyltransferase 2)
- BCAR1 (BCAR1 scaffold protein, Cas family member)
- BMP1 (bone morphogenetic protein 1)
- CASKIN2 (CASK interacting protein 2)
- CAVIN1 (caveolae associated protein 1)
- CCN1 (cellular communication network factor 1)
- CD276 (CD276 molecule)
- CDC42BPB (CDC42 binding protein kinase beta)
- CDR2L (cerebellar degeneration related protein 2 like)
- CEP170B (centrosomal protein 170B)
- CGB7 (chorionic gonadotropin subunit beta 7)
- CHST3 (carbohydrate sulfotransferase 3)
- CNOT12 (CCR4-NOT transcription complex subunit 12)
- COL12A1 (collagen type XII alpha 1 chain)
- COL16A1 (collagen type XVI alpha 1 chain)
- COL1A1 (collagen type I alpha 1 chain)
- COL27A1 (collagen type XXVII alpha 1 chain)
- COL4A1 (collagen type IV alpha 1 chain)
- COL4A2 (collagen type IV alpha 2 chain)
- COL4A5 (collagen type IV alpha 5 chain)
- COL5A1 (collagen type V alpha 1 chain)
- COL6A1 (collagen type VI alpha 1 chain)
- COL7A1 (collagen type VII alpha 1 chain)
- CSNK1E (casein kinase 1 epsilon)
- CSPG4 (chondroitin sulfate proteoglycan 4)
- CTTN (cortactin)
- DAB2IP (DAB2 interacting protein)
- DDR1 (discoidin domain receptor tyrosine kinase 1)
- DENND2B (DENN domain containing 2B)
- DLG5 (discs large MAGUK scaffold protein 5)
- EGFR (epidermal growth factor receptor)
- EHD2 (EH domain containing 2)
- EPHA2 (EPH receptor A2)
- FAT1 (FAT atypical cadherin 1)
- FKBP10 (FKBP prolyl isomerase 10)
- FKBP9 (FKBP prolyl isomerase 9)
- FSTL3 (follistatin like 3)
- GLIS2 (GLIS family zinc finger 2)
- GNA11 (G protein subunit alpha 11)
- GPC1 (glypican 1)
- GTF2IRD1 (GTF2I repeat domain containing 1)
- HR (HR lysine demethylase and nuclear receptor corepressor)
- HSPG2 (heparan sulfate proteoglycan 2)
- HTRA1 (HtrA serine peptidase 1)
- ITGA3 (integrin subunit alpha 3)
- JPH2 (junctophilin 2)
- KIRREL1 (kirre like nephrin family adhesion molecule 1)
- LAMA5 (laminin subunit alpha 5)
- LAMB1 (laminin subunit beta 1)
- LAMB2 (laminin subunit beta 2)
- LAMC1 (laminin subunit gamma 1)
- LRP4 (LDL receptor related protein 4)
- MICALL2 (MICAL like 2)
- MTCL1 (microtubule crosslinking factor 1)
- MTSS2 (MTSS I-BAR domain containing 2)
- MXRA8 (matrix remodeling associated 8)
- NFE2L1 (NFE2 like bZIP transcription factor 1)
- NHSL3 (NHS like 3)
- NIBAN2 (niban apoptosis regulator 2)
- NLGN2 (neuroligin 2)
- PACSIN3 (protein kinase C and casein kinase substrate in neurons 3)
- PCGF2 (polycomb group ring finger 2)
- PLEKHG5 (pleckstrin homology and RhoGEF domain containing G5)
- PLXNA1 (plexin A1)
- PLXNB1 (plexin B1)
- PTPN21 (protein tyrosine phosphatase non-receptor type 21)
- PTPRF (protein tyrosine phosphatase receptor type F)
- PTPRU (protein tyrosine phosphatase receptor type U)
- RBFOX2 (RNA binding fox-1 homolog 2)
- RHBDF1 (rhomboid 5 homolog 1)
- RND3 (Rho family GTPase 3)
- S100A16 (S100 calcium binding protein A16)
- SCARA3 (scavenger receptor class A member 3)
- SDC1 (syndecan 1)
- SEMA3B (semaphorin 3B)
- SEMA3F (semaphorin 3F)
- SH3PXD2B (SH3 and PX domains 2B)
- SIX5 (SIX homeobox 5)
- SMTN (smoothelin)
- SNAI2 (snail family transcriptional repressor 2)
- SNX33 (sorting nexin 33)
- SYDE1 (synapse defective Rho GTPase activating protein 1)
- TEAD1 (TEA domain transcription factor 1)
- TEAD3 (TEA domain transcription factor 3)
- TMEM132A (transmembrane protein 132A)
- TPBG (trophoblast glycoprotein)
- TPM2 (tropomyosin 2)
- UCN2 (urocortin 2)
- VASN (vasorin)
- VEGFA (vascular endothelial growth factor A)
- WNT5A (Wnt family member 5A)
- YAP1 (Yes1 associated transcriptional regulator)

Gene set: Autosomal dominant generalized dystrophic epidermolysis bullosa ORPHA:231568
